Organism: Homo sapiens
Source: Enrichr library PhenGenI Association 2021
Set type: genes mapped to variants associated with a trait
Resource: https://www.ncbi.nlm.nih.gov/gap/phegeni

Genes (17):
- ABO (ABO, alpha 1-3-N-acetylgalactosaminyltransferase and alpha 1-3-galactosyltransferase)
- ADTRP (androgen dependent TFPI regulating protein)
- COX7A2L (cytochrome c oxidase subunit 7A2 like)
- F11-AS1 (F11 antisense RNA 1)
- F2 (coagulation factor II, thrombin)
- F5 (coagulation factor V)
- FGG (fibrinogen gamma chain)
- FUNDC2 (FUN14 domain containing 2)
- GAPDHP50 (glyceraldehyde 3 phosphate dehydrogenase pseudogene 50)
- ICE2P2 (interactor of little elongation complex ELL subunit 2 pseudogene 2)
- KCNG3 (potassium voltage-gated channel modifier subfamily G member 3)
- KNG1 (kininogen 1)
- LRAT (lecithin retinol acyltransferase)
- PROCR (protein C receptor)
- SLC44A2 (solute carrier family 44 member 2 (CTL2 blood group))
- TMEM170B (transmembrane protein 170B)
- TSPAN15 (tetraspanin 15)

Set: Pulmonary Embolism
